Insulin secretion
Mus musculus, Enrichr library KEGG 2019 Mouse

Set type: genes taking part in a curated pathway
Resource: https://www.kegg.jp/

Genes (86):
- Rab3a (RAB3A, member RAS oncogene family)
- Cacna1s (calcium channel, voltage-dependent, L type, alpha 1S subunit)
- Gck (glucokinase)
- Kcnu1 (potassium channel, subfamily U, member 1)
- Creb3l2 (cAMP responsive element binding protein 3-like 2)
- Kcnmb2 (potassium large conductance calcium-activated channel, subfamily M, beta member 2)
- Gip (gastric inhibitory polypeptide)
- Creb3l4 (cAMP responsive element binding protein 3-like 4)
- Prkca (protein kinase C, alpha)
- Adcy5 (adenylate cyclase 5)
- Kcnj11 (potassium inwardly rectifying channel, subfamily J, member 11)
- Vamp2 (vesicle-associated membrane protein 2)
- Chrm3 (cholinergic receptor, muscarinic 3, cardiac)
- Cacna1d (calcium channel, voltage-dependent, L type, alpha 1D subunit)
- Glp1r (glucagon-like peptide 1 receptor)
- Atp1b4 (ATPase Na+/K+ transporting, beta 4 polypeptide)
- Creb1 (cAMP responsive element binding protein 1)
- Adcy7 (adenylate cyclase 7)
- Slc2a2 (solute carrier family 2 (facilitated glucose transporter), member 2)
- Creb3l1 (cAMP responsive element binding protein 3-like 1)
- Adcy3 (adenylate cyclase 3)
- Kcnn2 (potassium intermediate/small conductance calcium-activated channel, subfamily N, member 2)
- Gnaq (guanine nucleotide binding protein, alpha q polypeptide)
- Plcb4 (phospholipase C, beta 4)
- Adcy1 (adenylate cyclase 1)
- Kcnma1 (potassium large conductance calcium-activated channel, subfamily M, alpha member 1)
- Prkaca (protein kinase, cAMP dependent, catalytic, alpha)
- Rims2 (regulating synaptic membrane exocytosis 2)
- Adcy4 (adenylate cyclase 4)
- Ryr2 (ryanodine receptor 2, cardiac)
- Prkacb (protein kinase, cAMP dependent, catalytic, beta)
- Atf6b (activating transcription factor 6 beta)
- Ins1 (insulin I)
- Prkcg (protein kinase C, gamma)
- Adcy6 (adenylate cyclase 6)
- Plcb2 (phospholipase C, beta 2)
- Rapgef4 (Rap guanine nucleotide exchange factor (GEF) 4)
- Camk2d (calcium/calmodulin-dependent protein kinase II, delta)
- Cckar (cholecystokinin A receptor)
- Gna11 (guanine nucleotide binding protein, alpha 11)
- Kcnn4 (potassium intermediate/small conductance calcium-activated channel, subfamily N, member 4)
- Stx1a (syntaxin 1A (brain))
- Adcyap1 (adenylate cyclase activating polypeptide 1)
- Ffar1 (free fatty acid receptor 1)
- Cck (cholecystokinin)
- Atp1a2 (ATPase, Na+/K+ transporting, alpha 2 polypeptide)
- Atp1a4 (ATPase, Na+/K+ transporting, alpha 4 polypeptide)
- Prkcb (protein kinase C, beta)
- Abcc8 (ATP-binding cassette, sub-family C member 8)
- Atf4 (activating transcription factor 4)
- Gpr119 (G-protein coupled receptor 119)
- Snap25 (synaptosomal-associated protein 25)
- Itpr3 (inositol 1,4,5-triphosphate receptor 3)
- Kcnn1 (potassium intermediate/small conductance calcium-activated channel, subfamily N, member 1)
- Camk2b (calcium/calmodulin-dependent protein kinase II, beta)
- Fxyd2 (FXYD domain-containing ion transport regulator 2)
- Cacna1c (calcium channel, voltage-dependent, L type, alpha 1C subunit)
- Adcy2 (adenylate cyclase 2)
- Pdx1 (pancreatic and duodenal homeobox 1)
- Kcnn3 (potassium intermediate/small conductance calcium-activated channel, subfamily N, member 3)
- Ins2 (insulin II)
- Camk2g (calcium/calmodulin-dependent protein kinase II gamma)
- Kcnmb1 (potassium large conductance calcium-activated channel, subfamily M, beta member 1)
- Plcb1 (phospholipase C, beta 1)
- Atf2 (activating transcription factor 2)
- Atp1b2 (ATPase, Na+/K+ transporting, beta 2 polypeptide)
- Pclo (piccolo (presynaptic cytomatrix protein))
- Creb3l3 (cAMP responsive element binding protein 3-like 3)
- Camk2a (calcium/calmodulin-dependent protein kinase II alpha)
- Atp1a3 (ATPase, Na+/K+ transporting, alpha 3 polypeptide)
- Atp1b3 (ATPase, Na+/K+ transporting, beta 3 polypeptide)
- Cacna1f (calcium channel, voltage-dependent, alpha 1F subunit)
- Creb5 (cAMP responsive element binding protein 5)
- Slc2a1 (solute carrier family 2 (facilitated glucose transporter), member 1)
- Plcb3 (phospholipase C, beta 3)
- Kcnmb4 (potassium large conductance calcium-activated channel, subfamily M, beta member 4)
- Creb3 (cAMP responsive element binding protein 3)
- Kcnmb3 (potassium large conductance calcium-activated channel, subfamily M, beta member 3)
- Trpm4 (transient receptor potential cation channel, subfamily M, member 4)
- Adcy8 (adenylate cyclase 8)
- Atp1a1 (ATPase, Na+/K+ transporting, alpha 1 polypeptide)
- Gnas (GNAS complex locus)
- Atp1b1 (ATPase, Na+/K+ transporting, beta 1 polypeptide)
- Adcyap1r1 (adenylate cyclase activating polypeptide 1 receptor 1)
- Adcy9 (adenylate cyclase 9)
- Gcg (glucagon)
